nucleosome binding
Aspergillus nidulans FGSC A4, Gene Ontology annotations

Binding to a nucleosome, a complex comprised of DNA wound around a multisubunit core and associated proteins, which forms the primary packing unit of DNA into higher order structures.

Identifier: GO:0031491
Parent terms: is a chromatin binding; is a protein-containing complex binding
Child terms with annotated genes: nucleosomal DNA binding (3)
Aspect: molecular function
Evidence codes: IBA biological aspect of ancestor; IEA electronic annotation

Genes annotated directly (6):
- hir3 (protein hir3): contributes to, IBA
- ANIA_05643 (putative SNF2 family helicase/ATPase): enables, IEA
- spt6 (chromatin-remodeling histone chaperone SPT6): enables, IBA; IEA
- pob3: enables, IBA | contributes to, IEA
- ANIA_02487 (actin-related protein ARP5): enables, IEA
- hir1 (putative histone transcription regulator Hir1): contributes to, IBA

Genes annotated directly: enables, IBA (5):
ANIA_02095, ANIA_07905, arp6, rtt106, spt16

Further genes annotated to more specific terms (3):
- ANIA_02278 (putative RSC complex subunit (Sth1))
- ANIA_03834 (uncharacterized protein)
- hhoA
